positive regulation of catabolic process
Drosophila melanogaster, Gene Ontology annotations

Any process that activates or increases the frequency, rate or extent of the chemical reactions and pathways resulting in the breakdown of substances.

Identifier: GO:0009896
Synonyms: positive regulation of breakdown; positive regulation of catabolism; positive regulation of degradation; up regulation of catabolic process; up-regulation of catabolic process; upregulation of catabolic process
Parent terms: is a positive regulation of metabolic process; is a regulation of catabolic process
Regulates: positively regulates catabolic process
Child terms with annotated genes: positive regulation of autophagy (65); positive regulation of nucleotide catabolic process (4); positive regulation of protein catabolic process (75); positive regulation of glycogen catabolic process (9); RNA destabilization (83); positive regulation of lipid catabolic process (5); positive regulation of mRNA catabolic process (84); positive regulation of miRNA catabolic process (2)
Aspect: biological process
Evidence codes: IEA electronic annotation

Genes annotated directly (1):
- park (parkin): involved in, IEA

Further genes annotated to more specific terms (238):
poe, PAN2, mir-ban, Marf1, Hsp67Bc, CG4497, S6k, ebi, Fbl6, mir-964, mir-2b-1, Sou, Rga, CG33143, Vhl, Rnf146, ntc, Sesn, Toll-7, Fmr1, mir-5, mir-12, mir-965, AGO2, trbl,
me31B, mir-124, tty, shi, Regnase-1, Pka-C1, pcm, foxo, pic, ex, Rcd-1r, wrd, Axn, Svip, sima, tapas, mir-9b, wds, Pfrx, fzr2, mir-252, mkg-p, CG8475, mir-980, hep,
Ufd1, Cnot4, twin, gus, Synj, Not10, Mitf, Fer2, srp, Cul4, CkIalpha, Pink1, mir-276a, Nprl2, CG12147, PAN3, AP-1-2beta, mir-263b, Miga, TER94, hpo, mir-1011, Lerp, eIF4A, Dcps,
Actbeta, CG13605, mir-210, Buffy, Pp2A-29B, UbcE2H, Rab3GAP1, AGO3, mir-137, tn, CG13928, mir-279, Akh, abo, Pten, Aduk, Kots, AkhR, RanBPM, Rheb, AMPKalpha, Fbw5, Fsn, STUB1, CG8405,
Dlish, Smox, Dora, wdb, CG42360, Sod1, Sod2, Debcl, Ufd4, CG7766, Usp2, Pdzd8, mir-bft, CanA1, EloB, mir-let7, CG9951, CG31855, Cul1, cup, SNF4Agamma, vih, cort, gw, fzy,
CG13887, CG2577, AP-2alpha, pll, Tis11, DCP1, mir-8, Traf-like, mir-283, Tailor, roq, mir-1, sordd1, Chc, slmb, PhKgamma, mts, Ythdf, Lsd-1, Usp5, Wdr24, Tsc1, Ubc6, fbl, mir-317,
Pabp2, SkpA, Cul2, Tnks, Ptpmeg2, krimp, Apc2, SAK, Traf6, Upf1, Cyp40, spn-E, DCP2, CG6576, rpr, Ge-1, Edc3, qin, gig, Xbp1, mir-92a, Pos, POSH, mir-125, Socs36E,
rdx, CG15262, mir-31a, mir-11, Nprl3, Uch, Atg7, sina, ctrip, Lon, CG6878, put, Iml1, piwi, sgg, Pop2, Dcp-1, AGO1, smg, Kcmf1, scny, Atg1, phyl, mir-969, CG31759,
Sbf, mio, sip3, PI31, Not1, dco, CG1677, PEK, Roc1a, Sting, pum, Rab21, CG2145, EloC, CG12541, tej, CSN5, Patr-1, wts, mir-9a, Not11, fzr, CG9962, ari-1, aub,
muskelin, Rcd-1, cu, Pomp, hid, mir-277, synr, bsk, p53, Nup44A, RabX1, LSm1, Not3
